PMC2810404__F6
Homo sapiens, Harmonizome dataset PFOCR Pathway Figure Associations 2024

Hepatocyte expression of Serum Response Factor is essential for liver function, hepatocyte proliferation and survival, and postnatal body growth in mice (Pathway Figure Optical Character Recognition, )

Study: PMC2810404
Link: https://pfocr.wikipathways.org/figures/PMC2810404__F6.html
Set type: pathway
Association: protein-pathway associations extracted from figures in published literature
Measurement: association by literature curation

Genes (20):
ELK1, MCM4, CDC20, EGFR, HSD17B2, LIFR, HSD3B2, MCM5, IGFALS, TOP2A, CCNB2, MCM2, MCM10, GRB2, IGFBP3, GHR, RAD51, SRF, IGF1, CCNB1
